# hsa-miR-15a-3p

Organism: Homo sapiens
Source: DIANA-TarBase v9

Targets supported by CLASH, HITS-CLIP (1):
RSPO2

Targets supported by HITS-CLIP (888):
AAMP, ABAT, ABCA2, ABCC10, ABCD3, ABCG1, ABHD6, ACAD10, ACE, ACLY, ACOX1, ACSL6, ACTN1, ACYP1, ADAM22, ADAM9, ADAR, ADGRG1, ADGRL1, ADGRL3, ADRB1, AFDN, AFF2, AFTPH, AGAP9,
AGBL4, AGFG1, AGK, AHCTF1, AIMP2, AKAP11, AKAP5, AKAP8L, AKIRIN1, AKIRIN2, ALDH1B1, ALMS1, ANK2, ANK3, ANKFY1, ANKIB1, ANKMY2, ANKRD12, ANKRD26, ANKRD27, ANKRD40, ANKRD46, ANKRD50, ANKS1A, ANKS1B,
AP1G1, APBB1, APH1B, APLP2, APPL1, APPL2, AQP4, AQR, ARGLU1, ARHGAP44, ARHGEF3, ARID1B, ARID4A, ARIH1, ARMCX3, ARRDC3, ARRDC4, ARSB, AS3MT, ASAP1, ASXL1, ATP1A2, ATP1A3, ATP2A2, ATP2B1,
ATP2B2, ATP2B4, ATP2C1, ATP5F1E, ATP6AP1, ATP6V0A2, ATP6V1A, ATP8A1, ATP8A2, ATRNL1, ATXN2, ATXN7, AUTS2, B3GAT1, B4GALT3, B4GAT1, BABAM2, BAHD1, BAZ1A, BAZ2B, BBS1, BCL11B, BCL9, BCOR, BFAR,
BGN, BIRC6, BLOC1S2, BMPR1A, BMPR2, BNIP3, BORCS7-ASMT, BRINP2, BTBD3, BTBD7, BUB3, BZW1, C2CD2L, C5orf22, C6orf120, CACNA1I, CADM2, CADM4, CADPS2, CALD1, CALU, CAMKV, CAMTA1, CAND1, CAP1,
CAP2, CBX1, CBX5, CCDC117, CCDC47, CCN2, CCNG1, CCT6A, CCT8, CD46, CDC16, CDC73, CDH2, CDS2, CEBPZ, CECR2, CELF1, CELSR2, CELSR3, CEP350, CFL2, CHD6, CHD8, CHD9, CHIC1,
CHL1, CHRM1, CHURC1-FNTB, CIAO1, CIAPIN1, CKAP5, CKB, CLCN6, CLIP1, CLIP2, CLSTN1, CNKSR2, CNOT6, CNTFR, CNTN1, CNTN4, COG8, COL12A1, COPB2, COPG1, COQ7, CORO1A, CORO1C, CPEB3, CPSF2,
CPT2, CRACD, CRIM1, CS, CSDC2, CTCF, CTNNA2, CTPS2, CTR9, CTTNBP2, CUL1, CUL2, CUL4A, CUTA, CUX2, CYB5R3, CYFIP2, DAPK1, DAZAP2, DBN1, DCAF5, DCBLD2, DCHS1, DDX17, DDX5,
DEGS1, DENR, DERPC, DGKD, DHX36, DICER1, DISP1, DISP2, DKK3, DLGAP2, DNAJB5, DNAJB9, DNAJC10, DNAJC6, DNER, DNM1, DNMT1, DOCK4, DOCK7, DOCK9, DOP1A, DPF1, DPYSL3, DST, DTL,
DTNA, DYNC1I1, DYNC1LI2, DYNLL2, DYRK2, ECHS1, EDIL3, EFNB1, EHBP1, EIF3E, EIF3H, EIF3K, EIF6, ELL, ELP2, EMC1, ENAH, ENC1, ENO1, ENPP4, ENSG00000241489, ENSG00000249141, ENSG00000255330, ENSG00000256206, ENSG00000256349,
ENSG00000256500, ENSG00000261582, ENSG00000264058, ENSG00000268083, ENSG00000272896, ENSG00000280893, ENSG00000283761, ENSG00000284952, ENSG00000284989, ENSG00000285238, ENSG00000285404, ENSG00000285505, ENSG00000285547, EPB41L3, EPHA3, EPHA4, EPHA7, EPN2, ERC1, ERC2, ERG, ERV3-1, ESF1, ESYT2, ETNK1,
ETS1, EXOC6, EXTL3, EZH1, FAM120C, FAM131B, FAM171A1, FAM177A1, FAM193B, FAT3, FAT4, FBN1, FBN2, FBXL16, FBXO25, FBXO32, FBXO33, FGD1, FGF12, FGF2, FGFRL1, FHL1, FLI1, FLNA, FLNB,
FLRT2, FMN2, FNTB, FRS2, FUBP1, FUT9, FZD4, G6PD, GABRB3, GABRD, GABRG2, GAL3ST3, GALC, GALNT9, GAREM1, GARRE1, GCLM, GDI1, GEMIN4, GFAP, GGT7, GIGYF2, GLS, GMEB1, GMEB2,
GNAO1, GNB1, GNB2, GNE, GNG2, GOLGA7, GOT2, GPATCH2L, GPC2, GPCPD1, GPR135, GPR137C, GPR21, GPSM2, GRIN2B, GRK2, GRM1, GRM3, GRM5, GTF2I, GTF3C1, GTF3C3, GUCY1B1, GYG1, H1-5,
H4C13, H4C4, H4C9, HADH, HADHA, HDAC4, HECTD4, HIVEP1, HIVEP2, HK1, HLTF, HMGB2, HNRNPC, HNRNPF, HNRNPL, HSPA1A, HTT, ICAM5, ID4, IDS, IER5, IFITM2, IGFBP2, IGSF21, IGSF3,
IKZF5, INA, ING1, INPP4A, INSM1, INSR, IP6K1, IPO5, IPO7, IPO9, IREB2, ISCA1, ITGA2, JAKMIP1, JPH4, KANSL1, KAT6A, KAT6B, KAZN, KCNA1, KCNC2, KCNJ2, KCNJ4, KCNV1, KDM3B,
KDM4A, KIAA0408, KIAA1549, KIAA1549L, KIDINS220, KIF1A, KIF1B, KLC1, KLF2, KLF7, KLHL20, KLHL7, KLHL9, KPNA1, L1CAM, LAMB2, LAMTOR3, LIMCH1, LIN9, LMNA, LMO3, LONP2, LRP1, LRP12, LRP6,
LRRC41, LRRC8D, LSAMP, LUZP1, LZTS2, MACROD2, MADD, MAML1, MAN2A1, MAN2A2, MAP1A, MAP2, MAP3K9, MAP4K1, MAP6, MAP7D1, MAP7D2, MAPK8IP3, MAPKAP1, MAPKBP1, MAPRE1, MARCHF6, MARCHF8, MBOAT7, MCUR1,
ME1, ME2, MED1, MED13L, MED18, MEF2C, MGA, MGAT1, MGAT5, MIA3, MKI67, MKKS, MLLT11, MLLT3, MMGT1, MORF4L2, MRFAP1, MRPL33, MRPS14, MRPS26, MRPS31, MTIF2, MTMR3, MTMR4, MTMR6,
MTR, MYL12B, MYO5A, MYSM1, MYT1L, NAA25, NAMPT, NAP1L1, NAP1L2, NAP1L3, NAPEPLD, NARS1, NASP, NBEA, NCAM2, NCKAP5, NCOA2, NCOA6, NCOR1, NDFIP1, NDST1, NEDD4L, NEFM, NEGR1, NET1,
NETO2, NEXMIF, NFIX, NFX1, NFYA, NIFK, NIPA1, NIPA2, NIPSNAP2, NKTR, NLGN2, NLGN3, NLGN4X, NLGN4Y, NOC2L, NOMO1, NPAS1, NPTX1, NR2F1, NRBP1, NRXN1, NRXN2, NSA2, NSD3, NT5DC2,
NUDCD3, NUP205, NUP214, NWD2, OAZ2, OBSCN, ODC1, OGFRL1, OPCML, ORMDL1, OSBPL1A, OSBPL8, OTUD5, OXR1, OXSR1, PAF1, PAK1IP1, PALS2, PCDH11X, PCDH19, PCDHA12, PCSK2, PCYT1B, PDE4D, PDK3,
PDZD2, PEBP1, PGK1, PGP, PHAF1, PHF20, PHYHIPL, PHYKPL, PI4KA, PIAS1, PICALM, PINK1, PITPNM3, PJA1, PJA2, PLCB1, PLEKHB1, PLK2, PLPPR1, PLPPR4, PLTP, PLXNA1, PLXNA2, PLXNA4, PMVK,
PNMA8A, POLR2B, POLR3A, POMT1, POU2F1, POU3F2, PPDPF, PPFIA2, PPM1E, PPP1R9A, PPP2R3C, PPP2R5D, PPP5C, PPT1, PPT2, PPTC7, PRDM4, PRDX2, PREB, PRKACB, PRKCB, PRKRA, PRPF19, PRR14L, PRRT2,
PSAP, PSD2, PSKH1, PSMA1, PSME4, PTCH1, PTK2B, PTPN4, PTPRD, PTPRE, PTPRJ, PTPRK, PTPRT, PTPRZ1, PUF60, PYGO1, QARS1, RAB7A, RAB8A, RAB8B, RAB9B, RABL6, RALGPS1, RANBP9, RASL11B,
RBBP7, RBFOX3, RBM12, RBM22, RBM26, RBM8A, RBP1, REEP5, RELCH, RFC1, RGPD8, RGS17, RHBDL3, RIMBP2, RIMKLA, RNASET2, RNF11, RNF175, RNF19A, RNF216, RNF4, RNMT, ROCK1, RORB, RPGR,
RPL28, RPRD2, RPS10-NUDT3, RPS16, RPS18, RRM1, RRP1, RRP7A, RSBN1, RSF1, RTL10, RTN2, RUBCN, RUFY3, RUNDC3B, RUNX1T1, RYR2, S100A1, SALL3, SART1, SART3, SBNO1, SCAI, SCCPDH, SCG3,
SCN1A, SCN2A, SCN8A, SCP2, SCRN1, SCUBE1, SDCCAG8, SEC24C, SELENON, SEMA4F, SEMA4G, SEMA6A, SEMA6D, SEMA7A, SEPTIN4, SF3B1, SGCB, SGSM2, SIK3, SLA, SLAIN2, SLC12A5, SLC16A2, SLC20A2, SLC24A2,
SLC25A3, SLC33A1, SLC35A3, SLC35F5, SLC35H1, SLC38A1, SLC38A7, SLC41A2, SLC41A3, SLC43A2, SLC6A17, SLC71A1, SLC71A2, SLC7A14, SLC9A6, SLITRK1, SLITRK2, SMAD4, SMIM13, SMU1, SNAI2, SNAP91, SNPH, SNX30, SOCS7,
SORL1, SORT1, SOX11, SOX4, SPHKAP, SPOCK1, SPPL2A, SPRED1, SPTAN1, SREBF2, SREK1IP1, SRGAP1, SRP68, SRPK2, SRSF8, SSBP3, ST3GAL2, ST6GAL2, STK36, STRAP, STRN3, STT3B, STX16, SUGP2, SULF1,
SV2B, SVIL, SVOP, SYBU, SYNE1, SYNE2, SYNGAP1, SYNJ2BP, SYNPO2, SYP, SYT1, SYT14, SYT16, TAGLN3, TALDO1, TANC2, TAOK1, TASOR2, TAX1BP1, TBK1, TBR1, TDRD7, TENT4B, TET3, TEX264,
TF, TFDP1, TGFB2, TGFB3, THBS1, THOC5, THY1, TIA1, TIAL1, TIGD1, TIMM21, TIMM50, TJP1, TLE3, TM2D2, TMEM108, TMEM109, TMEM141, TMEM167A, TMEM167B, TMEM198, TMEM35A, TMEM59, TMEM97, TNC,
TNFAIP3, TNKS, TNKS2, TOMM70, TOP2B, TOX, TRANK1, TRAPPC1, TRAPPC8, TRIAP1, TRIM37, TRIM59-IFT80, TRIO, TRIOBP, TRPC4AP, TRRAP, TSC2, TSKU, TSPAN13, TTBK1, TTC28, TTPAL, TUG1, TUT4, TXNDC11,
TXNDC16, UBE2K, UBE2W, UBE3C, UBN1, UBR5, UBXN7, UGGT1, UNC5A, UNC5C, UPF3B, UQCC2, UQCRC2, USP10, USP11, USP19, USP22, USP24, USP30, USP8, UVRAG, VCAN, VDAC2, VDAC3, VPS11,
VPS41, VRK3, VSNL1, VSTM2L, VWF, WAC, WASL, WDR18, WDR47, WDR74, XPO6, XPO7, YAP1, YWHAG, YWHAH, YWHAZ, YY1, ZBTB17, ZBTB18, ZBTB20, ZBTB33, ZBTB37, ZBTB4, ZC3H13, ZCCHC14,
ZCCHC3, ZFAND2B, ZFHX2, ZFHX4, ZMYM3, ZNF281, ZNF326, ZNF562, ZNF592, ZNF644, ZNF654, ZNF703, ZNF740

Targets supported by HITS-CLIP, PAR-CLIP (75):
- USP14 (ubiquitin specific peptidase 14)
- STIP1 (stress induced phosphoprotein 1)
- MKNK2 (MAPK interacting serine/threonine kinase 2)
- DNAJA1 (DnaJ heat shock protein family (Hsp40) member A1)
- PRPF8 (pre-mRNA processing factor 8)
- GHITM (growth hormone inducible transmembrane protein)
- CRKL (CRK like proto-oncogene, adaptor protein)
- CCND2 (cyclin D2)
- WDR26 (WD repeat domain 26)
- JPT1 (Jupiter microtubule associated homolog 1)
- RWDD2B (RWD domain containing 2B)
- KLHL15 (kelch like family member 15)
- KMT2A (lysine methyltransferase 2A)
- HSPA9 (heat shock protein family A (Hsp70) member 9)
- ZCCHC2 (zinc finger CCHC-type containing 2)
- SRC (SRC proto-oncogene, non-receptor tyrosine kinase)
- TOMM34 (translocase of outer mitochondrial membrane 34)
- LARP1 (La ribonucleoprotein 1, translational regulator)
- MRPS30 (mitochondrial ribosomal protein S30)
- CSE1L (chromosome segregation 1 like)
- PAFAH1B1 (platelet activating factor acetylhydrolase 1b regulatory subunit 1)
- ELL2 (elongation factor for RNA polymerase II 2)
- MTCL2 (microtubule crosslinking factor 2)
- H4C3 (H4 clustered histone 3)
- PAK2 (p21 (RAC1) activated kinase 2)
- STK38L (serine/threonine kinase 38 like)
- PREP (prolyl endopeptidase)
- TSPAN14 (tetraspanin 14)
- SEC61A1 (SEC61 translocon subunit alpha 1)
- CPSF7 (cleavage and polyadenylation specific factor 7)
- CHTF8 (chromosome transmission fidelity factor 8)
- CTNNB1 (catenin beta 1)
- MT-CO1 (mitochondrially encoded cytochrome c oxidase I)
- NUCKS1 (nuclear casein kinase and cyclin dependent kinase substrate 1)
- TUBB (tubulin beta class I)
- PI4KB (phosphatidylinositol 4-kinase beta)
- RAB5B (RAB5B, member RAS oncogene family)
- GOLGA5 (golgin A5)
- ADNP (activity dependent neuroprotector homeobox)
- NOP2 (NOP2 nucleolar protein)
- HBP1 (HMG-box transcription factor 1)
- MARK2 (microtubule affinity regulating kinase 2)
- YWHAB (tyrosine 3-monooxygenase/tryptophan 5-monooxygenase activation protein beta)
- DDX3X (DEAD-box helicase 3 X-linked)
- EPC2 (enhancer of polycomb 2)
- YLPM1 (YLP motif containing 1)
- EFR3A (EFR3 homolog A)
- SAMD4B (sterile alpha motif domain containing 4B)
- KIF5B (kinesin family member 5B)
- LMNB1 (lamin B1)
- PDIA6 (protein disulfide isomerase family A member 6)
- PDS5B (PDS5 cohesin associated factor B)
- SCAMP2 (secretory carrier membrane protein 2)
- HPS6 (HPS6 biogenesis of lysosomal organelles complex 2 subunit 3)
- RAB12 (RAB12, member RAS oncogene family)
- FASN (fatty acid synthase)
- FKBP4 (FKBP prolyl isomerase 4)
- MAP1B (microtubule associated protein 1B)
- MTPN (myotrophin)
- AGO2 (argonaute RISC catalytic component 2)
- RANBP2 (RAN binding protein 2)
- SRSF7 (serine and arginine rich splicing factor 7)
- SF3B3 (splicing factor 3b subunit 3)
- RACK1 (receptor for activated C kinase 1)
- ZEB2 (zinc finger E-box binding homeobox 2)
- EDC3 (enhancer of mRNA decapping 3)
- LAMA5 (laminin subunit alpha 5)
- NUDT3 (nudix hydrolase 3)
- COLGALT1 (collagen beta(1-O)galactosyltransferase 1)
- GAPDH (glyceraldehyde-3-phosphate dehydrogenase)
- PCF11 (PCF11 cleavage and polyadenylation factor subunit)
- FSCN1 (fascin actin-bundling protein 1)
- ZNF609 (zinc finger protein 609)
- ARL8B (ARF like GTPase 8B)
- SMARCE1 (SWI/SNF related BAF chromatin remodeling complex subunit E1)

Targets supported by HITS-CLIP, PAR-CLIP, qCLASH (1):
- CPEB2 (cytoplasmic polyadenylation element binding protein 2)

Targets supported by HITS-CLIP, qCLASH (3):
- DYNC1H1 (dynein cytoplasmic 1 heavy chain 1)
- MT-ND4L (mitochondrially encoded NADH 4L dehydrogenase)
- PRKDC (protein kinase, DNA-activated, catalytic subunit)

Targets supported by PAR-CLIP (565):
AAR2, ABCA13, ABCF2, ABHD12, ABL2, ACO2, ACTA1, ACTB, ACTG1, ACTR3, ADARB1, ADD3, ADGRA3, ADORA1, ADPRM, AGO1, AHDC1, AHNAK, AHRR, AKAP17A, ALG3, AMOTL2, ANAPC5, ANGEL2, ANKRD17,
ANKRD52, ANKRD9, ANXA4, APEX1, API5, APOBEC3C, APOBR, APOOL, ARF5, ARID3A, ARIH2, ARL15, ARNT, ASB4, ASF1B, ASH1L, ASS1, ATL2, ATP5PF, ATP6V1C1, ATR, ATXN7-1, B3GALNT2, B3GNT7, BAX,
BCL2L11, BICD2, BNIP2, BRD3OS, BRPF1, BRWD1, BRWD3, BTG2, BTN3A3, C1GALT1, C5orf24, C6orf62, CABLES2, CALM1, CAPN15, CAV1, CBX3, CBX6, CCDC43, CCDC6, CCDC71L, CCNB1IP1, CCR5, CCT4, CD276,
CD4, CDC42SE2, CDCA5, CDK16, CDK6, CDKN1A, CDV3, CEMIP2, CENPI, CERS6, CFL1, CHCHD1, CHP1, CISD1, CITED4, CNKSR3, CNNM3, CNOT9, CNST, COMMD9, COPS2, COQ6, CPA4, CPNE8, CRBN,
CRTAP, CSNK1D, CSRNP1, CTDSPL2, CTSA, CXCR4, CYC1, CYP3A7, DAP3, DCAF7, DCAF8, DCTN5, DDB1, DDIT3, DDX39B, DDX6, DHX30, DLG2, DNAJB14, DNTTIP2, DOT1L, DPF2, DPP7, DYRK1A, E2F3,
EBF3, ECHDC1, EDAR, EGR1, EIF1, EIF1AD, ELAVL1, ELF3, EMC2, EMP2, ENSG00000251357, ENSG00000284292, EP300, EPHB1, EPRS1, ERCC6, ERGIC2, ERI3, ERN1, ERRFI1, ETFDH, F2R, FAAP24, FADD, FAM168A,
FAM217B, FAM53B, FBL, FBXO3, FHIP1B, FIGN, FKBP8, FOSL2, FOXJ3, FOXK1, FRA10AC1, FTH1, FUNDC2, FURIN, FXR1, FXR2, FZD7, G3BP2, GABPB1, GATAD2B, GDI2, GFOD1, GINS4, GLCE, GLIS2,
GLRX3, GMPPB, GNAI2, GNPNAT1, GRAMD1B, GSKIP, GTF3C2, GTPBP2, H2BC10, HDAC1, HDGFL3, HERPUD1, HIC1, HIPK1, HIST1H3B, HLA-B, HM13, HMCES, HMGA1, HMGXB4, HNRNPA0, HNRNPM, HNRNPUL1, HOXA5, HR,
HSF1, HSP90B1, HSPA5, HSPH1, HUWE1, HYOU1, ID3, IFIT2, IGF2BP1, IGFBP3, IGFBP4, IL21R, IMPA2, IQSEC1, IRF1, IRF4, IVNS1ABP, JADE1, JDP2, KBTBD4, KCNC4, KCNMB3, KDM1A, KIAA2013, KIF23,
KIRREL1, KLF11, KLF13, KLF5, KLF6, KLHDC3, KLHL42, KLHL8, KMT5A, KRR1, KRT80, LARP4, LBR, LCOR, LCP1, LEPROTL1, LGALS1, LHX4, LMNB2, LMO4, LNPK, LPAR1, LRIG2, LRIG3, LRRC8A,
LSM1, LTBR, MANEA, MAP1S, MAP2K3, MAP3K21, MARS1, MBD6, MCL1, MCM6, MCMBP, MCRS1, MCTP2, MDH2, MEA1, MED8, MEF2D, METAP2, METTL25B, MFHAS1, MLH3, MOCOS, MORC2, MPDU1, MRPL1,
MRPL19, MRPL51, MRRF, MSANTD3, MTARC2, MTF1, MTHFR, MTX2, MYC, MYO1E, MYO1F, NAA50, NABP1, NAXE, NDST2, NEK9, NEMF, NFATC2, NFATC3, NFKBIA, NFKBIB, NFKBIE, NIBAN2, NKX6-1, NLRX1,
NME1, NME1-NME2, NME9, NMT1, NOL4L, NOP56, NOTCH2, NR2F2, NR6A1, NSD1, NUAK2, NUBPL, NUDT21, NUDT22, NUFIP2, NUP133, NUP155, NUP160, NUP50, NUP62, NUPR1, OLFM1, OPA3, OSMR, PA2G4,
PALM2AKAP2, PAN3, PARD6B, PARP1, PARP16, PCBP2, PCNX3, PCOLCE, PDE12, PDE7B, PEDS1, PEG10, PERP, PEX26, PFN1, PGD, PGM2L1, PHF3, PHGDH, PHIP, PHLDA2, PHLDB2, PIK3CA, PIP4K2B, PIP4P1,
PITHD1, PLCB3, PLEC, PLEKHM3, PLEKHO2, PLP2, PLPP3, PLXND1, PMPCA, PNPO, POLD1, POLR3D, PPFIA1, PPP1CA, PPP1CC, PPP1R14C, PPP3CA, PPP6C, PRDM2, PRKAA2, PRKAG1, PRKX, PROSER1, PROSER3, PRRC2A,
PRSS23, PSMA4, PSMB4, PSMD2, PTPN14, PUM2, QKI, QSER1, RAB23, RAB5C, RALBP1, RAN, RAP2A, RBPJ, REL, RFT1, RFX5, RHEBL1, RND3, RNF123, RNF40, RNPS1, RO60, RPL13A, RPL27A,
RPL32, RPL37, RPP30, RPS15A, RRM2B, RXRB, S100A11, SACK1G, SACK1H, SASH3, SCAF8, SCD, SDE2, SEC23A, SELENOI, SERPINH1, SERTAD3, SETD1B, SETD5, SF1, SF3A3, SF3B2, SF3B4, SFPQ, SH2D4A,
SH3PXD2A, SHARPIN, SHISA5, SHMT2, SIAH2, SIGMAR1, SIK1, SLC15A3, SLC16A1, SLC16A6, SLC1A4, SLC26A2, SLC29A2, SLC2A2, SLC39A1, SLC45A2, SLC7A2, SLC7A5, SLIT3, SMCHD1, SMURF2, SNTB2, SOCS4, SOS1, SOWAHC,
SP6, SPIN1, SPTBN1, SRCAP, SRPRA, ST3GAL1, STARD4, STK4, STK40, STMN1, SUFU, SUMO3, SUN2, SUSD3, TAB2, TAF3, TAF9, TAGLN2, TATDN2, TBC1D14, TBL1XR1, TCF20, TCP11L1, TECR, TENT2,
TES, TFE3, TFPI, THBS4, TK1, TKT, TLCD4, TMBIM6, TMED5, TMEM106B, TMEM106C, TMEM115, TMEM127, TMEM135, TMEM181, TMEM185B, TMEM203, TMEM237, TMEM258, TMEM268, TMEM33, TMEM43, TMUB2, TNFRSF10B, TNFRSF12A,
TNPO3, TNRC18, TNRC6A, TOE1, TOMM5, TOR1AIP2, TOR2A, TPRA1, TPRG1L, TRAPPC10, TRAPPC12, TRIM11, TRIM28, TRNT1, TRPS1, TSC22D1, TSPAN12, TTC12, TTN, TUBA1C, TUBB2A, UBA1, UBA52, UBAP1, UBE2M,
UBE2Z, UBE3A, UBR2, UHMK1, UNK, URB2, UTP20, VRK1, WDFY3, WDR33, WDR45, WDR59, XIAP, XRCC5, YARS1, YOD1, YTHDF1, ZBED3, ZBTB2, ZBTB34, ZDHHC12, ZDHHC16, ZDHHC3, ZEB1, ZHX1-C8orf76,
ZMAT2, ZNF12, ZNF254, ZNF280C, ZNF282, ZNF384, ZNF43, ZNF432, ZNF451, ZNF462, ZNF512B, ZNF707, ZNF850, ZNRD2, ZSWIM8

Targets supported by qCLASH (8):
- EZR (ezrin)
- FBXL20 (F-box and leucine rich repeat protein 20)
- KPNA6 (karyopherin subunit alpha 6)
- KPNB1 (karyopherin subunit beta 1)
- LYZ (lysozyme)
- NDUFB11 (NADH:ubiquinone oxidoreductase subunit B11)
- RAB3GAP1 (RAB3 GTPase activating protein catalytic subunit 1)
- RASA1 (RAS p21 protein activator 1)
